Organism: Homo sapiens
Source: Rat Genome Database disease ontology annotations
Evidence codes: IAGP association of genotype and phenotype

Genes annotated directly (1):
- ABCC6 (ATP binding cassette subfamily C member 6): IAGP from ClinVar PMID:10811882; IAGP from ClinVar PMID:10835642; IAGP from ClinVar PMID:10835643; 14 more

Disease: Pseudoxanthoma Elasticum, Heterozygous
Identifier: DOID:9006273
Parent terms: is a pseudoxanthoma elasticum
